estrogen biosynthetic process
Bos taurus, Gene Ontology annotations

The chemical reactions and pathways resulting in the formation of estrogens, C18 steroid hormones that can stimulate the development of female sexual characteristics. Also found in plants.

Identifier: GO:0006703
Synonyms: estrogen anabolism; estrogen biosynthesis; estrogen formation; estrogen synthesis; oestrogen biosynthesis; oestrogen biosynthetic process
Parent terms: is a estrogen metabolic process; is a hormone biosynthetic process; is a steroid hormone biosynthetic process
Aspect: biological process
Evidence codes: IEA electronic annotation

Genes annotated directly: involved in, IEA (8):
HSD17B7 HSD17B6 HSD17B1 HSD17B8 DHRS11 CYP19A1 HSD17B12 RDH8
